GO term: protein phosphatase 2A binding
Species: Sus scrofa
Database: Gene Ontology annotations
Description: Binding to protein phosphatase 2A.
Identifier: GO:0051721
Parent terms: is a protein phosphatase binding
Aspect: molecular function
Evidence codes: IBA biological aspect of ancestor; IEA electronic annotation; ISS sequence or structural similarity

Genes annotated directly (4):
- ARPP19 (cAMP regulated phosphoprotein 19): enables, ISS
- FOXO1 (forkhead box O1): enables, ISS
- ENSA (endosulfine alpha): enables, ISS
- ANKLE2 (ankyrin repeat and LEM domain containing 2): enables, IBA; IEA

Genes annotated directly: enables, IEA (9):
PPME1, SPHK1, DAB2IP, SMG5, PABIR1, GNA12, MFHAS1, KDSR, CTTNBP2NL
